Gene list: Idiopathic Interstitial Pneumonias
Species: Homo sapiens
Database: Harmonizome dataset DisGeNET Gene-Disease Associations
Link: https://www.disgenet.org/browser/0/1/0/C2350236
Set type: disease
Association: gene-disease associations curated from genetic association studies
Measurement: genetic association by data aggregation from genome-wide association and other genetic association studies

Genes (63):
MUC21, FOXP3, TGFB1, HNF4A, SERPINE1, OVGP1, PNO1, IL13, IL13RA2, CCL7, SDC4, CCN2, CCL18, TLR9, CXCL12, RBMS3, TERT, THBD, VCAN, DCN, CD34, PTBP1, CHI3L1, POSTN, PTPRC,
PCBP2, CXCL13, CD163, PPARG, SELE, MPO, SFTPA1, DSG3, MAK16, IL4R, ANGPT2, RTKN2, HNRNPD, CCL2, RECK, SRRM2, NKX2-1, FAM13A, IL4, NUCLEOLIN, PI15, PARN, PSIP1, EGFR, ELANE,
TIAL1, SFTPC, CRP, SFTPA2, SFTPD, RTEL1, PTEN, MUC5B, IFNG, USF2, CXCR4, BMP3, MUC1
